# GOBP_POSITIVE_REGULATION_OF_CELL_ACTIVATION

Organism: Homo sapiens
Source: MSigDB 2026.2.Hs, GO biological process

positive regulation of cell activation

Members (342):
ABL1, ABL2, ACTA2, ACTB, ACTL6A, ACTL6B, ADAM8, AGER, AIF1, AKIRIN2, AKT1, AMBRA1, ANXA1, AP3B1, APP, ARID1A, ARID1B, ARID2, AXL, B2M, BCL2, BCL6, BMI1, BRD2, BRD4,
BRD7, BTK, CAPN3, CARD11, CAV1, CBFB, CCDC88B, CCL19, CCL2, CCL21, CCL3, CCL5, CCR2, CCR7, CD160, CD1D, CD2, CD200, CD209, CD226, CD24, CD27, CD274, CD276, CD28,
CD320, CD38, CD3E, CD4, CD40LG, CD46, CD47, CD5, CD55, CD6, CD70, CD74, CD80, CD81, CD86, CEBPA, CHRNB2, CLCF1, CLEC4D, CLEC7A, CLECL1, CR1, CRLF2, CSK, CYRIB,
DDR2, DDRGK1, DOCK8, DPP4, DUSP10, EBI3, EP300, EPHB2, EPO, FADD, FBXO38, FCGR3A, FCHO1, FCRL3, FGF10, FLNA, FLOT2, FLT3LG, FOXO3, FOXP3, FYN, GAS6, GATA3, GLI2, GLI3,
GP1BA, GP1BB, GP5, GP9, GPR183, GPR65, HAVCR1, HAVCR2, HHLA2, HLA-A, HLA-DMA, HLA-DMB, HLA-DOA, HLA-DOB, HLA-DPA1, HLA-DPB1, HLA-DQA1, HLA-DQA2, HLA-DQB1, HLA-DQB2, HLA-DRA, HLA-DRB1, HLA-DRB3, HLA-DRB4, HLA-DRB5,
HLA-E, HLA-G, HMCES, HMGB1, HSPD1, HSPH1, ICOS, ICOSLG, IGF1, IGF2, IGFBP2, IHH, IL10, IL12A, IL12B, IL12RB1, IL12RB2, IL13, IL15, IL16, IL18, IL1A, IL1B, IL2, IL21,
IL23A, IL23R, IL2RA, IL2RG, IL33, IL33R, IL36B, IL4, IL4I1, IL4R, IL5, IL6, IL6ST, IL7, IL7R, INPP5D, IRGM, IRS2, JAK2, JUND, KARS1, KAT5, KLHL22, KLHL25, KLRC4-KLRK1,
KLRK1, KMT5B, KMT5C, LBP, LCK, LEF1, LEP, LGALS9, LILRA2, LILRA5, LILRB2, LILRB4, LRRK2, LYN, MAD2L2, MALT1, MAP3K8, MDK, MEF2C, MIF, MIR130A, MIR142, MIR145, MIR21, MIR30B,
MIR92A1, MLH1, MMP14, MMP8, MPL, MSH2, MTOR, MYB, NCK1, NCK2, NCKAP1L, NECTIN2, NFATC2, NFKBID, NFKBIZ, NKAP, NLRP3, NOD2, NR4A3, NR5A2, OPA1, PAXIP1, PBRM1, PCID2, PCK1,
PDPK1, PEAR1, PHF10, PIK3CD, PIK3R6, PLA2G4A, PLEK, PLPP6, PMS2, PNP, PPP3CA, PRKAA1, PRKCQ, PRKCZ, PRKDC, PRLR, PTPN11, PTPN6, PTPRC, PYCARD, RAG1, RARA, RASAL3, RASGRP1, RHOA,
RHOH, RIF1, RPS6KA1, RUNX1, RUNX3, SART1, SASH3, SELP, SH3KBP1, SHH, SHLD1, SHLD2, SHLD3, SIRPA, SIRPB1, SIRPG, SLAMF1, SLC7A1, SMARCA2, SMARCA4, SMARCB1, SMARCC1, SMARCC2, SMARCD1, SMARCD2,
SMARCD3, SMARCE1, SOCS1, SOCS5, SOX12, SOX13, SOX15, SOX4, SPACA3, SPHK2, SPI1, SRC, STAP1, SVEP1, SYK, TAC1, TACR1, TAFA3, TCF3, TESPA1, TFRC, TGFB1, TGFBR2, THBS1, THY1,
TIRAP, TLR4, TLR6, TLR9, TMIGD2, TNF, TNFRSF13C, TNFRSF14, TNFRSF4, TNFSF11, TNFSF13, TNFSF13B, TNFSF14, TNFSF4, TNFSF9, TNIP2, TP53BP1, TRAF6, TREM2, TSLP, TTBK1, TYK2, TYROBP, VAV1, VAV3,
VCAM1, VNN1, VSIR, WNT5A, XBP1, XCL1, XRCC6, YES1, YWHAG, ZAP70, ZBTB1, ZBTB16, ZBTB7B, ZMIZ1, ZNF335, ZP3, ZP4

Exact source: GO:0050867
